GO term: nucleoside transmembrane transport
Species: Saccharomyces cerevisiae S288C
Database: Gene Ontology annotations
Description: The directed movement of nucleoside across a membrane.
Identifier: GO:1901642
Synonyms: nucleoside membrane transport
Parent terms: is a nucleoside transport; is a transmembrane transport
Child terms with annotated genes: uridine transmembrane transport (1)
Aspect: biological process
Evidence codes: IEA electronic annotation

Genes annotated directly (1):
- FUN26 (nucleoside transmembrane transporter FUN26): involved in, IEA

Further genes annotated to more specific terms (1):
FUI1
